Organism: Saccharomyces cerevisiae S288C
Source: Alliance of Genome Resources disease annotations
Evidence codes: IEA electronic annotation

Associated genes (1):
- FUN26 (nucleoside transmembrane transporter FUN26): implicated via orthology, IEA based on Slc29a1 (Mmu)

Disease: diffuse idiopathic skeletal hyperostosis
A calcinosis that is the calcification or a bony hardening of ligaments in areas where they attach to your spine.
Identifier: DOID:6652
Synonyms: ankylosing vertebral hyperostosis with tylosis; DISH; disseminated idiopathic skeletal hyperostosis; Forestier's Disease; Forestier disease; Forestier Rotes disease
Parent terms: is a calcinosis; is a hyperostosis; is a Spinal Osteophytosis
